microRNA set: Cd1d1
Species: Mus musculus
Database: miEAA, miRTarBase mature

microRNAs (7):
- mmu-miR-466i-5p
- mmu-miR-3100-3p
- mmu-miR-542-3p
- mmu-miR-466d-5p
- mmu-miR-466l-5p
- mmu-miR-466k
- mmu-miR-377-3p
